Organism: Gallus gallus
Source: Gene Ontology annotations
Aspect: biological process
Evidence codes: IBA biological aspect of ancestor; IEA electronic annotation

Genes annotated directly (3):
- CTU2 (cytosolic thiouridylase subunit 2): involved in, IBA
- MOCS3 (molybdenum cofactor synthesis 3): involved in, IEA; IBA
- MPST (mercaptopyruvate sulfurtransferase): involved in, IBA

Further genes annotated to more specific terms (1):
TRMU

GO term: tRNA wobble position uridine thiolation
The process in which a uridine residue at position 34 in the anticodon of a tRNA is post-transcriptionally thiolated at the C2 position. This process involves transfer of a sulfur from L-cysteine to position C2 by several steps.
Identifier: GO:0002143
Synonyms: tRNA wobble uridine thiolation; wobble position s2U biosynthesis
Parent terms: is a tRNA wobble uridine modification; is a tRNA thio-modification
Child terms with annotated genes: mitochondrial tRNA wobble position uridine thiolation (1)
